regulation of hair follicle development
Canis lupus familiaris, Gene Ontology annotations

Any process that modulates the frequency, rate or extent of hair follicle development.

Identifier: GO:0051797
Parent terms: is a regulation of hair cycle; is a regulation of multicellular organismal development
Regulates: regulates hair follicle development
Child terms with annotated genes: positive regulation of hair follicle development (6); negative regulation of hair follicle development (1)
Aspect: biological process
Evidence codes: IEA electronic annotation

Genes annotated directly (2):
- HPSE (heparanase): involved in, IEA
- PKP3 (plakophilin 3): involved in, IEA

Further genes annotated to more specific terms (6):
- FERMT1 (FERM domain containing kindlin 1)
- TGFB2 (transforming growth factor beta 2)
- NUMA1 (nuclear mitotic apparatus protein 1)
- TNF (tumor necrosis factor)
- WNT5A (Wnt family member 5A)
- FOXN1 (forkhead box N1)
